microRNA set: Lrrn3
Species: Mus musculus
Database: miEAA, miRTarBase mature

microRNAs (3):
mmu-miR-17-5p, mmu-miR-26a-5p, mmu-miR-181a-5p
